# mitochondrial tyrosyl-tRNA aminoacylation

Organism: Candida albicans SC5314
Source: Gene Ontology annotations
Aspect: biological process
Evidence codes: IBA biological aspect of ancestor; ISO sequence orthology

The process of coupling tyrosine to tyrosyl-tRNA in a mitochondrion, catalyzed by tyrosyl-tRNA synthetase. In tRNA aminoacylation, the amino acid is first activated by linkage to AMP and then transferred to either the 2'- or the 3'-hydroxyl group of the 3'-adenosine residue of the tRNA.

Genes annotated directly (1):
- CAALFM_C601050WA (tyrosine--tRNA ligase): acts upstream of or within, ISO PMID:18413600 | involved in, IBA

Identifier: GO:0070184
Parent terms: is a tyrosyl-tRNA aminoacylation; is a tRNA aminoacylation for mitochondrial protein translation
